Gene list: PMC10363146-41598 2023 38681 MOESM1 ESM.pdf-430-PKMYT1 PKMYT1
Species: Homo sapiens
Database: Enrichr library Rummagene kinases
Study: PMC10363146
Set type: gene sets mined from supplementary tables of open-access papers
Resource: https://rummagene.com/

Genes (26):
NRG3, TMEM39A, STAT4, UNC5CL, SIRPG, NR2F1, SERTAD1, RHBDF1, XAF1, SEMA6A, BCAR1, VSTM2L, CXCR6, VAT1, C6, ARHGAP1, CYTH2, GTSE1, SIRPB1, ROR1, CCDC97, WARS1, TKT, REEP2, PTGDR,
IGFLR1
